Set: PMC8595035-9966427.f1.docx-0-NR2E3 NR2E3
Species: Homo sapiens
Database: Enrichr library Rummagene transcription factors
Study: PMC8595035
Set type: gene sets mined from supplementary tables of open-access papers
Resource: https://rummagene.com/

Genes (20):
PRPF3, IQCB1, NRL, SLC4A7, CEP78, OTX2, GNAT2, UNC119, PROM1, BBS9, TSPAN12, LRIT3, POMGNT1, CEP250, PDE6A, OFD1, PRDM13, ASRGL1, PRPH2, PRPF8
